Set: LS513
Species: Homo sapiens
Database: Enrichr library DepMap WG CRISPR Screens Broad CellLines 2019
Set type: genes whose CRISPR knockout reduces the fitness of a cancer cell line
Resource: https://depmap.org/

Genes (406):
ABHD13 ABT1 ACACA ACAD9 ACLY ACTR5 ADNP AGR2 ANKRD10 ANKRD11 ANKRD17 ANKS6 AP3B1 ARF6 ARHGAP45 ARHGAP9 ARHGEF7 ARID1A ARID2 ARL8B ARMC6 ASH1L ATG4D ATIC ATP2B1
ATP5MG ATP5PB ATP5PF ATP6V0D1 AUNIP B4GALT3 BCL9L BICDL2 BLOC1S4 BLTP2 BLZF1 BORCS7 C3orf38 C8orf33 CARM1 CASKIN1 CCDC137 CCND2 CCS CCSAP CDCA3 CDK4 CDRT15P3 CDX2 CENPP
CEP152 CEP295 CEPT1 CHLSN CKAP2 CLCC1 COA6 COG6 COG7 COP1 COQ10B COQ5 COQ7 COX10 COX11 COX4I1 CPAMD8 CPD CR1L CRAMP1 CSPG4 CTU1 CWC25 CYB5R4 CYP4F11
DACH1 DAZAP1 DDN DDX39B DET1 DHX29 DHX30 DHX38 DIDO1 DNAJA1 DNMT1 DPF1 DPH1 DPH2 DPPA5 DPY30 DUSP16 E2F3 EED EFR3A EIF2AK4 EML6 ENSA EPC1 EPC2
ETNK2 ETS2 EXOC2 FAAP20 FANCF FANCM FASN FITM1 FLII FNDC10 FOXA2 FOXL2 FOXRED1 FRG2C FURIN FZR1 GAB2 GAL3ST4 GART GATC GCSH GDE1 GEMIN2 GET4 GOLGA6L10
GOLGA8R GRHL2 GRK2 GRXCR1 H2BC15 H2BC3 HAPLN2 HES1 HNF1B HNF4A HNRNPCL1 HYCC2 IGF1R IGSF3 IL36A ILK IMPDH1 INO80B INS IPO5 IQGAP1 IRS2 ITGAV ITGB5 KBTBD2
KCTD10 KCTD16 KHDC4 KIAA1143 KIF20A KIF2C KLF5 KLF7 KMT2D KNTC1 KRAS KRT17 KRTAP21-1 KRTAP4-7 KXD1 L3HYPDH LARP1 LCMT1 LCN10 LEMD2 LIMS1 LIN37 LIN54 LPGAT1 LRRC10B
LTBP3 LUC7L2 MALSU1 MAP3K2 MARCKSL1 MARK2 MCRS1 MDM2 MED23 MED24 MED31 MEX3A MGA MIEN1 MOK MRPL1 MRPL46 MRPL48 MRPS28 MSL1 MTA2 MTCH2 MTERF3 MTRF1 MXRA7
MYB MYT1L NAA40 NAGLU NCOA4 NCOA6 NDUFA5 NDUFB2 NDUFB3 NDUFB7 NDUFB9 NDUFC1 NDUFS1 NDUFS8 NEK1 NEMF NFYA NSMCE4A NSMF NUDCD2 NUFIP1 NXT1 OBP2A OGFOD1 OPA1
OR1E2 OR4A47 OR51M1 OR8A1 ORAI3 ORC2 OST4 PAICS PALB2 PARN PARVA PCM1 PCMT1 PCNX3 PDE12 PDSS2 PDZK1IP1 PEX1 PFDN4 PGBD2 PGPEP1 PHGDH PIGB PIK3CA PMM2
PNISR PPHLN1 PPM1G PPME1 PRAMEF17 PRKAR2A PRR22 PRRC2C PSG8 PSPC1 PSPH PTRH1 PXN QRICH1 RAB10 RAB11A RAD54L2 RAF1 RALGPS1 RASA4 RBX1 RFFL RFWD3 RGPD2 RNASEH2A
RNF115 RNF181 RNF6 RPIA RPUSD4 RRAGA RREB1 RTKN SAMD4B SAP130 SATB2 SCARB1 SCO1 SCYL1 SEC24A SEC31A SEPHS1 SH3BGRL3 SIPA1 SIVA1 SKAP1 SKI SLBP SLC25A28 SLC25A48
SLC2A1 SLC38A2 SLC39A10 SLC3A2 SLC4A7 SLC7A1 SLMAP SLX9 SMARCA5 SNRPA SNRPB2 SNX5 SOX10 SOX9 SPACDR SPAG7 SPTSSA SREBF1 SRXN1 SSB SSR2 SSR3 ST13 STK40 STN1
STT3A STX4 SUCO SULT1A1 SYT15 SYT2 TADA2B TAF12 TAF4 TAPT1 TAX1BP3 TBC1D5 TBP TCF7L2 TEAD3 TECPR2 TEFM TFAP4 THEM5 TIPRL TM2D2 TM2D3 TMA7 TMEM216 TMEM39B
TMEM41B TMEM82 TPM4 TPTE TRIP13 TRIT1 TRMT6 TRNP1 TSC22D2 TSSK1B TSSK4 TTC7A TUB TUBA3C TUBB4B TUFM TYMS UBE2C UBE2Z UBE3D UBE4B UBFD1 UCHL3 UCHL5 UMPS
UPF3A USE1 USP17L5 UXS1 VPS39 VPS4B VPS52 VPS54 WARS2 WBP1L WDR48 WDR59 WDR83 YAP1 YWHAZ ZBTB45 ZBTB7A ZC3H11A ZFAND5 ZNF133 ZNF138 ZNF24 ZNF281 ZNF33B ZNF384
ZNF414 ZNF593 ZNF618 ZNF622 ZNF710 ZNF730
